GO term: positive regulation of cell development
Species: Sus scrofa
Database: Gene Ontology annotations
Description: Any process that increases the rate, frequency or extent of the progression of the cell over time, from its formation to the mature structure. Cell development does not include the steps involved in committing a cell to a specific fate.
Identifier: GO:0010720
Parent terms: is a positive regulation of cell differentiation; is a regulation of cell development
Regulates: positively regulates cell development
Child terms with annotated genes: positive regulation of cell morphogenesis (13); positive regulation of skeletal muscle fiber development (7); positive regulation of neurogenesis (87); positive regulation of endothelial cell development (5); positive regulation of chondrocyte development (1); positive regulation of cell maturation (8); positive regulation of hemopoiesis (85); positive regulation of intestinal epithelial cell development (1); positive regulation of type B pancreatic cell development (1)
Aspect: biological process
Evidence codes: IEA electronic annotation

Genes annotated directly (1):
- IL34 (interleukin 34): involved in, IEA

Further genes annotated to more specific terms (185):
ACTN3, ADAM7, ADD1, AGER, AMBRA1, ANKRD27, ANXA1, AP3B1, ATP11C, AXL, BIN1, BNC1, BRD2, BSP1, BSPH1, CAPRIN1, CAPRIN2, CBFB, CCR1, CD27, CD4, CD74, CDH2, CDKL3, CHODL,
CLCF1, CLEC7A, CSF1, CTNNB1, CTNNBIP1, CUL7, CUX2, CX3CR1, DCSTAMP, DCT, DDRGK1, DISC1, DSCAM, DUSP10, EEIG1, EFNA5, EGR2, ELSPBP1, EP300, EVI2B, F11R, FBXW8, FES, FMR1, FOXO3,
FOXP3, FRMD4B, FXR1, FXR2, FZD3, GAS6, GATA3, GLI3, GOLGA4, GPER1, GPRASP3, HAP1, HAX1, HCLS1, HES1, HSF1, IFNG, IHH, IL12B, IL18, IL23A, IL4, IL4I1, IL6, INPP5D,
ISLR, ISLR2, JUP, KAT5, KDM1A, KLHL25, LEF1, LRP2, MALT1, MAP3K13, MAP6, MDK, METRN, MMP14, MYF5, MYF6, MYOD1, MYOG, NAP1L1, NEURL1, NFKBIZ, NKAP, NOTCH1, NRP1, NTN1,
NUMB, NUMBL, OBSL1, OCSTAMP, OPRM1, PAFAH1B1, PCID2, PCK1, PLA2G3, PLAG1, PLXNB1, PLXNB2, PLXNB3, PLXNC1, PLXND1, POU4F1, POU4F2, PPARGC1B, PRKCH, PRKCI, PRKDC, PROC, PTN, QKI, RAB21,
RAG1, RARA, RASGRP1, RASSF10, RFX3, RHOA, RHOH, RIPK1, ROBO1, RUNX3, S1PR2, SART1, SEMA4D, SEMA7A, SERPINE2, SERPINF1, SHH, SHOX2, SIRT2, SLITRK1, SMAD7, SMARCD3, SOX10, SOX11, SOX12,
SOX4, SOX8, SPI1, SS18L1, STAT5A, STAT5B, SYK, TESC, TGFB1, TGM2, TLR9, TNF, TNFRSF11A, TNFRSF1B, TNFSF11, TNFSF9, TRAF6, TREM2, TRIB1, TRIM32, TWF2, TYROBP, VEGFA, VIM, VNN1,
WNT2, XBP1, ZBTB1, ZBTB16, ZBTB7B, ZFYVE27, ZMIZ1, ZNF335, ZNF365, ZNF488
